microRNA set: CTNNB1
Species: Homo sapiens
Database: miEAA, miRTarBase mature

microRNAs (47):
hsa-miR-101-3p, hsa-miR-1226-3p, hsa-miR-122b-5p, hsa-miR-124-3p, hsa-miR-142-3p, hsa-miR-150-3p, hsa-miR-155-5p, hsa-miR-181a-5p, hsa-miR-183-3p, hsa-miR-200a-3p, hsa-miR-200a-5p, hsa-miR-2113, hsa-miR-214-3p, hsa-miR-221-3p, hsa-miR-30a-5p, hsa-miR-3144-3p, hsa-miR-3162-3p, hsa-miR-320a-3p, hsa-miR-331-3p, hsa-miR-34a-3p, hsa-miR-34a-5p, hsa-miR-34b-5p, hsa-miR-34c-3p, hsa-miR-3688-5p, hsa-miR-370-3p,
hsa-miR-375-3p, hsa-miR-3973, hsa-miR-4255, hsa-miR-4474-3p, hsa-miR-4765, hsa-miR-5010-3p, hsa-miR-506-5p, hsa-miR-512-5p, hsa-miR-520g-3p, hsa-miR-520h, hsa-miR-532-3p, hsa-miR-548l, hsa-miR-5586-3p, hsa-miR-607, hsa-miR-624-3p, hsa-miR-7108-5p, hsa-miR-744-5p, hsa-miR-7849-3p, hsa-miR-8062, hsa-miR-875-5p, hsa-miR-885-5p, hsa-miR-891a-3p
